# ANKZF1 (ankyrin repeat and zinc finger peptidyl tRNA hydrolase 1)

Organism: Homo sapiens
Source: ChEA3 tissue library, liver
Content: genes co-expressed with the factor in samples of this tissue

Co-expressed genes (300):
TAFAZZIN, ZNF692, ATG4B, AHSA2P, CDK5RAP3, AKAP8L, WASH2P, FAM156B, NPIPA1, RECQL5, AP1G2, YJU2B, TBC1D3L, RHOT2, CENPT, STK36, AC093838.4, WASH3P, OSBPL7, KAT2A, MAPK8IP3, UPK3BL1, ZNF251, CLASRP, SPG7,
GIGYF1, PRR14, PIDD1, FO538757.1, CLK2, RAB24, ZNF276, WASH6P, WDR27, PLA2G4B, NPIPB3, FHIP2B, FAM193B, STK11IP, GOLGA8B, VPS16, PTOV1, TCF25, AUP1, WASH7P, NSUN5P1, LUC7L, ZNF266, GOLGA8A, CXXC1,
COPS7B, CAPN10, TTLL3, CAPS, RGL2, SYTL1, GGA1, DMAP1, YPEL3, SH2B1, KLHDC4, TAF1C, P2RY11, STK25, PRKRIP1, ANKS3, MUTYH, AAAS, LPIN3, PABPN1, PILRB, SNRNP70, INTS11, METTL3, SLC26A6,
COG4, RBM6, IFT172, TBC1D17, SH3GLB2, ELMO3, SGSM3, TUBG2, EGFL8, TRIP10, ZNF263, TUBGCP6, SAFB2, SUGP1, MZF1, SAFB, PCED1A, INO80E, RP4-800G7.2, ARRDC1, SRRT, SGSM2, ZBTB48, SIRT7, DYRK1B,
CDK11A, SUGP2, KAT8, TSEN54, PRKD2, MMS19, LBHD1, ZNF767P, AKAP8, ELMOD3, CDRT4, MTHFSD, UCKL1, TMEM94, NSUN5P2, WASHC1, MIB2, THOC6, TRMT1, CDK5RAP1, TOP3B, CDK10, ZACN, TBCD, CIAO3,
RP13-104F24.1, AFG3L1P, CCNL2, PCSK4, FBF1, ENGASE, BRICD5, CPNE1, IFFO1, SFSWAP, ANKRD23, POLG2, CHKB, MEN1, ZNF76, HARS2, ACAP3, HDAC10, KRI1, CNOT3, LY6G5B, ARHGEF1, PIGG, GGA3, ZNF783,
KIFC2, BCS1L, EIF2B5, SIN3B, HOOK2, FASTK, XAB2, RP11-231C14.4, NAT9, MAN2C1, AGER, ZNF862, EIF2B4, DOCK6, PRPF40B, PI4KAP1, EME2, SKIC2, PARP6, PPP2R3B, CPT1B, NISCH, ASIC3, TMEM259, NEIL1,
LEMD2, PPP1R12C, LMBR1L, MAU2, IRF3, ULK3, SUPT7L, SPOUT1, DHPS, GBA2, WRAP73, TSPOAP1, WDR59, TYK2, CLIC3, SDR39U1, PABPC1L, CEP95, TCIRG1, SUPT5H, ATAT1, PFKFB4, CIRBP, RP11-1212A22.4, SMPD4,
C8orf58, DGKA, SMG9, POLL, ING5, DNAJB2, POLM, ADCK5, AKAP17A, DDX51, AC138969.4, QARS, ACADVL, STX4, MINK1, NPIPA7, CENATAC, HSF4, FBXO44, ZNF84, TSC2, ZNF224, QTRT1, E4F1, CRIPAK,
PPFIA4, TBX19, FBXL12, RP13-104F24.3, NAA80, XRCC1, EXD3, RP5-981L23.2, SNRPA, TJAP1, LZTR1, ZNF335, LENG8, CXCR5, MYL5, ERCC3, LIN37, DDX41, IFT140, ZFYVE19, SF3B1, GPS1, ACTMAP, RP11-159D12.5, MED15,
ZNF362, RXRB, MATCAP1, NPEPL1, SLC35H1, DQX1, PRELID2P1, STX16, SETD4, ZFTRAF1, RP11-2C24.9, MSH5-SAPCD1, CEMP1, NRF1, PRSS30P, KMT5C, IP6K2, NPIPP1, SPAG4, DHX34, DRC4, POLR2H, GBA1LP, CRTC2, HEXD,
BAX, CSNK1D, CTDSP1, USP21, NPIPB5, MUS81, DDX56, STRADA, FAAP20, VPS4A, RPS19, FLYWCH1, ZFAND2B, LYG1, RSRP1, WDR6, STX10, RGL3, BNIPL, RABGGTA, NTN5, NFATC2IP, ATG9B, SEMA4C, OSBPL2
